Hyperkalemia
Rattus norvegicus, Rat Genome Database disease ontology annotations

Abnormally high potassium concentration in the blood, most often due to defective renal excretion. It is characterized clinically by electrocardiographic abnormalities (elevated T waves and depressed P waves, and eventually by atrial asystole). In severe cases, weakness and flaccid paralysis may occur. (Dorland, 27th ed)

Identifier: DOID:9001961
Synonyms: Hyperkalemias; Hyperpotassemia; Hyperpotassemias
Parent terms: is a Water-Electrolyte Imbalance
Child terms with annotated genes: dehydrated hereditary stomatocytosis 1 (1); Pseudohyperkalemia, Familial, 2, due to Red Cell Leak (2)
Evidence codes: ISO sequence orthology

Genes annotated directly (8):
- Clcn5 (Cl-/H+ antiporter 5): ISO from ClinVar PMID:25741868
- Col4a4 (collagen type IV alpha 4 chain): ISO from ClinVar PMID:25741868
- Cyp11a1 (cytochrome P450, family 11, subfamily a, polypeptide 1): ISO from ClinVar
- Cyp11b2 (cytochrome P450, family 11, subfamily b, polypeptide 2): ISO from ClinVar PMID:25741868
- Cyp11b3 (cytochrome P450, family 11, subfamily b, polypeptide 3): ISO from ClinVar PMID:12788848
- Cyp17a1 (cytochrome P450, family 17, subfamily a, polypeptide 1): ISO from CTD PMID:18645707
- Cyp21a1 (cytochrome P450, family 21, subfamily a, polypeptide 1): ISO from ClinVar PMID:20080860
- Ins2 (insulin 2): ISO from CTD PMID:20466255

Further genes annotated to more specific terms (3):
- Piezo1 (piezo-type mechanosensitive ion channel component 1)
- Abcb6 (ATP binding cassette subfamily B member 6)
- Slc4a1 (solute carrier family 4 member 1 (Diego blood group))
